Disease: Ehlers-Danlos syndrome arthrochalasia type 1
Species: Rattus norvegicus
Database: Rat Genome Database disease ontology annotations
Description: An Ehlers-Danlos syndrome that is characterized by hypermobility in infants with dislocations of both hips at birth and has material basis in heterozygous mutation in the COL1A1 gene on chromosome 17q21.
Identifier: DOID:0080727
Synonyms: Arthrochalasis Multiplex Congenita; EDS7A; EDS VIIA; EDS VII, Mutant Procollagen Type; Ehlers-Danlos syndrome, arthrochalasia type; Ehlers-Danlos syndrome, type 7A
Parent terms: is a autosomal dominant disease; is a Ehlers-Danlos Syndrome Type 7
Evidence codes: ISO sequence orthology

Genes annotated directly (4):
- Col1a1 (collagen type I alpha 1 chain): ISO from CTD; ISO from OMIM; ISO from ClinVar PMID:10739762; 1 more
- Col1a2 (collagen type I alpha 2 chain): ISO from ClinVar PMID:12362985; ISO from ClinVar PMID:25441681
- Col5a1 (collagen type V alpha 1 chain): ISO from ClinVar PMID:10471441
- Col5a2 (collagen type V alpha 2 chain): ISO from ClinVar PMID:17576681; ISO from ClinVar PMID:25741868
